Organism: Homo sapiens
Source: TransmiR v3, ChIP-seq

Level 1: binding at a predicted promoter (621):
hsa-let-7a-2, hsa-let-7a-3, hsa-let-7b, hsa-mir-1-2, hsa-mir-100, hsa-mir-10392, hsa-mir-10393, hsa-mir-10394, hsa-mir-10395, hsa-mir-10396a, hsa-mir-10396b, hsa-mir-10397, hsa-mir-10398, hsa-mir-10400, hsa-mir-10401, hsa-mir-10522, hsa-mir-10523, hsa-mir-10525, hsa-mir-10526, hsa-mir-107, hsa-mir-10a, hsa-mir-11181, hsa-mir-11399, hsa-mir-11400, hsa-mir-11401,
hsa-mir-1181, hsa-mir-1184-1, hsa-mir-1185-1, hsa-mir-1185-2, hsa-mir-1193, hsa-mir-1197, hsa-mir-1199, hsa-mir-12114, hsa-mir-12115, hsa-mir-12118, hsa-mir-12119, hsa-mir-12121, hsa-mir-12122, hsa-mir-12124, hsa-mir-12125, hsa-mir-12126, hsa-mir-12127, hsa-mir-12128, hsa-mir-12130, hsa-mir-12131, hsa-mir-12136, hsa-mir-1224, hsa-mir-1225, hsa-mir-1228, hsa-mir-1229,
hsa-mir-1231, hsa-mir-1233-2, hsa-mir-1237, hsa-mir-124-1, hsa-mir-1243, hsa-mir-1245a, hsa-mir-1245b, hsa-mir-125b-1, hsa-mir-1260b, hsa-mir-1271, hsa-mir-1273c, hsa-mir-1273h, hsa-mir-1276, hsa-mir-1284, hsa-mir-1288, hsa-mir-129-1, hsa-mir-1290, hsa-mir-1293, hsa-mir-1301, hsa-mir-1302-10, hsa-mir-1302-2, hsa-mir-1302-3, hsa-mir-1302-4, hsa-mir-1302-6, hsa-mir-1302-8,
hsa-mir-1302-9, hsa-mir-1305, hsa-mir-1306, hsa-mir-130a, hsa-mir-130b, hsa-mir-132, hsa-mir-133a-1, hsa-mir-139, hsa-mir-141, hsa-mir-142, hsa-mir-144, hsa-mir-1469, hsa-mir-146b, hsa-mir-148a, hsa-mir-150, hsa-mir-151a, hsa-mir-151b, hsa-mir-1538, hsa-mir-15a, hsa-mir-16-1, hsa-mir-181a-1, hsa-mir-181a-2, hsa-mir-181b-1, hsa-mir-181b-2, hsa-mir-181c,
hsa-mir-181d, hsa-mir-182, hsa-mir-1827, hsa-mir-1843, hsa-mir-188, hsa-mir-191, hsa-mir-1913, hsa-mir-192, hsa-mir-193b, hsa-mir-194-2, hsa-mir-195, hsa-mir-197, hsa-mir-1972-1, hsa-mir-1972-2, hsa-mir-1976, hsa-mir-199a-1, hsa-mir-200c, hsa-mir-212, hsa-mir-218-2, hsa-mir-22, hsa-mir-2278, hsa-mir-2392, hsa-mir-23a, hsa-mir-23b, hsa-mir-24-1,
hsa-mir-24-2, hsa-mir-2467, hsa-mir-26b, hsa-mir-27a, hsa-mir-27b, hsa-mir-28, hsa-mir-2861, hsa-mir-299, hsa-mir-301b, hsa-mir-3064, hsa-mir-3085, hsa-mir-30a, hsa-mir-3116-2, hsa-mir-3124, hsa-mir-3125, hsa-mir-3130-1, hsa-mir-3132, hsa-mir-3133, hsa-mir-3137, hsa-mir-3140, hsa-mir-3145, hsa-mir-3148, hsa-mir-3150b, hsa-mir-3151, hsa-mir-3155a,
hsa-mir-3155b, hsa-mir-3158-2, hsa-mir-3160-1, hsa-mir-3160-2, hsa-mir-3162, hsa-mir-3164, hsa-mir-3165, hsa-mir-3166, hsa-mir-3171, hsa-mir-3173, hsa-mir-3179-2, hsa-mir-3179-3, hsa-mir-3180-5, hsa-mir-3183, hsa-mir-3185, hsa-mir-3186, hsa-mir-3188, hsa-mir-3189, hsa-mir-3193, hsa-mir-3194, hsa-mir-3196, hsa-mir-3198-2, hsa-mir-32, hsa-mir-3200, hsa-mir-3202-2,
hsa-mir-320b-1, hsa-mir-320c-2, hsa-mir-320e, hsa-mir-323a, hsa-mir-326, hsa-mir-328, hsa-mir-329-1, hsa-mir-329-2, hsa-mir-330, hsa-mir-335, hsa-mir-339, hsa-mir-33b, hsa-mir-345, hsa-mir-34a, hsa-mir-3529, hsa-mir-3605, hsa-mir-3606, hsa-mir-361, hsa-mir-3611, hsa-mir-3613, hsa-mir-3614, hsa-mir-3615, hsa-mir-3618, hsa-mir-3619, hsa-mir-362,
hsa-mir-3646, hsa-mir-3648-1, hsa-mir-3648-2, hsa-mir-3650, hsa-mir-3652, hsa-mir-365a, hsa-mir-3660, hsa-mir-3666, hsa-mir-3668, hsa-mir-3674, hsa-mir-3679, hsa-mir-3680-2, hsa-mir-3682, hsa-mir-3686, hsa-mir-3688-1, hsa-mir-369, hsa-mir-3690-1, hsa-mir-3714, hsa-mir-371a, hsa-mir-371b, hsa-mir-372, hsa-mir-373, hsa-mir-374a, hsa-mir-374b, hsa-mir-377,
hsa-mir-378j, hsa-mir-379, hsa-mir-380, hsa-mir-381, hsa-mir-3909, hsa-mir-3913-1, hsa-mir-3913-2, hsa-mir-3916, hsa-mir-3921, hsa-mir-3925, hsa-mir-3927, hsa-mir-3934, hsa-mir-3941, hsa-mir-3960, hsa-mir-3975, hsa-mir-3978, hsa-mir-409, hsa-mir-410, hsa-mir-411, hsa-mir-412, hsa-mir-421, hsa-mir-422a, hsa-mir-423, hsa-mir-425, hsa-mir-4252,
hsa-mir-4254, hsa-mir-4256, hsa-mir-4257, hsa-mir-4258, hsa-mir-4259, hsa-mir-4263, hsa-mir-4265, hsa-mir-4267, hsa-mir-4269, hsa-mir-4276, hsa-mir-4279, hsa-mir-4280, hsa-mir-4282, hsa-mir-4289, hsa-mir-4293, hsa-mir-4294, hsa-mir-4302, hsa-mir-4308, hsa-mir-4312, hsa-mir-4316, hsa-mir-4317, hsa-mir-4322, hsa-mir-4323, hsa-mir-4329, hsa-mir-4418,
hsa-mir-4420, hsa-mir-4422, hsa-mir-4423, hsa-mir-4425, hsa-mir-4427, hsa-mir-4432, hsa-mir-4435-1, hsa-mir-4437, hsa-mir-4439, hsa-mir-4440, hsa-mir-4441, hsa-mir-4443, hsa-mir-4451, hsa-mir-4455, hsa-mir-4463, hsa-mir-4465, hsa-mir-4466, hsa-mir-4471, hsa-mir-4472-2, hsa-mir-4477a, hsa-mir-4478, hsa-mir-4481, hsa-mir-4484, hsa-mir-4487, hsa-mir-4489,
hsa-mir-4490, hsa-mir-4492, hsa-mir-4495, hsa-mir-4496, hsa-mir-4499, hsa-mir-4505, hsa-mir-4507, hsa-mir-4513, hsa-mir-4514, hsa-mir-4518, hsa-mir-4519, hsa-mir-451a, hsa-mir-4522, hsa-mir-4524a, hsa-mir-4526, hsa-mir-4530, hsa-mir-4531, hsa-mir-4537, hsa-mir-4538, hsa-mir-4539, hsa-mir-4632, hsa-mir-4638, hsa-mir-4640, hsa-mir-4645, hsa-mir-4648,
hsa-mir-4650-1, hsa-mir-4659b, hsa-mir-466, hsa-mir-4660, hsa-mir-4668, hsa-mir-4669, hsa-mir-4672, hsa-mir-4674, hsa-mir-4678, hsa-mir-4680, hsa-mir-4687, hsa-mir-4693, hsa-mir-4695, hsa-mir-4696, hsa-mir-4703, hsa-mir-4708, hsa-mir-4709, hsa-mir-4710, hsa-mir-4712, hsa-mir-4715, hsa-mir-4716, hsa-mir-4720, hsa-mir-4724, hsa-mir-4726, hsa-mir-4728,
hsa-mir-4729, hsa-mir-4730, hsa-mir-4732, hsa-mir-4734, hsa-mir-4736, hsa-mir-4737, hsa-mir-4746, hsa-mir-4748, hsa-mir-4754, hsa-mir-4761, hsa-mir-4763, hsa-mir-4767, hsa-mir-4770, hsa-mir-4771-2, hsa-mir-4772, hsa-mir-4773-2, hsa-mir-4777, hsa-mir-4788, hsa-mir-4795, hsa-mir-4796, hsa-mir-4797, hsa-mir-4802, hsa-mir-483, hsa-mir-486-2, hsa-mir-487b,
hsa-mir-494, hsa-mir-495, hsa-mir-497, hsa-mir-4999, hsa-mir-5004, hsa-mir-500a, hsa-mir-500b, hsa-mir-501, hsa-mir-5010, hsa-mir-5011, hsa-mir-502, hsa-mir-5047, hsa-mir-5087, hsa-mir-5088, hsa-mir-5093, hsa-mir-514a-1, hsa-mir-514a-2, hsa-mir-514a-3, hsa-mir-5186, hsa-mir-5188, hsa-mir-5189, hsa-mir-5190, hsa-mir-5191, hsa-mir-5192, hsa-mir-5194,
hsa-mir-532, hsa-mir-539, hsa-mir-541, hsa-mir-543, hsa-mir-544a, hsa-mir-545, hsa-mir-548aa-2, hsa-mir-548ac, hsa-mir-548at, hsa-mir-548ay, hsa-mir-548b, hsa-mir-548d-2, hsa-mir-548n, hsa-mir-548o, hsa-mir-548s, hsa-mir-548u, hsa-mir-548v, hsa-mir-548z, hsa-mir-550a-2, hsa-mir-550b-1, hsa-mir-550b-2, hsa-mir-551a, hsa-mir-557, hsa-mir-5571, hsa-mir-5580,
hsa-mir-5584, hsa-mir-5586, hsa-mir-561, hsa-mir-562, hsa-mir-563, hsa-mir-564, hsa-mir-568, hsa-mir-5684, hsa-mir-5688, hsa-mir-5689, hsa-mir-5690, hsa-mir-5693, hsa-mir-5696, hsa-mir-5698, hsa-mir-5699, hsa-mir-5703, hsa-mir-5704, hsa-mir-5705, hsa-mir-5708, hsa-mir-5787, hsa-mir-580, hsa-mir-582, hsa-mir-583, hsa-mir-585, hsa-mir-587,
hsa-mir-592, hsa-mir-596, hsa-mir-601, hsa-mir-603, hsa-mir-604, hsa-mir-606, hsa-mir-6069, hsa-mir-6077, hsa-mir-6078, hsa-mir-6080, hsa-mir-6081, hsa-mir-6089-1, hsa-mir-6090, hsa-mir-612, hsa-mir-6124, hsa-mir-6132, hsa-mir-614, hsa-mir-615, hsa-mir-617, hsa-mir-618, hsa-mir-619, hsa-mir-620, hsa-mir-621, hsa-mir-629, hsa-mir-638,
hsa-mir-639, hsa-mir-646, hsa-mir-649, hsa-mir-6499, hsa-mir-6501, hsa-mir-6504, hsa-mir-6505, hsa-mir-6509, hsa-mir-6510, hsa-mir-6511a-1, hsa-mir-6511b-1, hsa-mir-6513, hsa-mir-6515, hsa-mir-6516, hsa-mir-652, hsa-mir-6529, hsa-mir-655, hsa-mir-656, hsa-mir-660, hsa-mir-661, hsa-mir-663a, hsa-mir-664b, hsa-mir-671, hsa-mir-6715a, hsa-mir-6717,
hsa-mir-6722, hsa-mir-6724-1, hsa-mir-6724-3, hsa-mir-6724-4, hsa-mir-6728, hsa-mir-6729, hsa-mir-6730, hsa-mir-6734, hsa-mir-6738, hsa-mir-6740, hsa-mir-6741, hsa-mir-6744, hsa-mir-6745, hsa-mir-6748, hsa-mir-6753, hsa-mir-6754, hsa-mir-6756, hsa-mir-6758, hsa-mir-6761, hsa-mir-6762, hsa-mir-6764, hsa-mir-6770-1, hsa-mir-6771, hsa-mir-6772, hsa-mir-6773,
hsa-mir-6776, hsa-mir-6777, hsa-mir-6779, hsa-mir-6780a, hsa-mir-6784, hsa-mir-6791, hsa-mir-6793, hsa-mir-6794, hsa-mir-6799, hsa-mir-6800, hsa-mir-6809, hsa-mir-6813, hsa-mir-6823, hsa-mir-6825, hsa-mir-6826, hsa-mir-6828, hsa-mir-6829, hsa-mir-6832, hsa-mir-6833, hsa-mir-6838, hsa-mir-6842, hsa-mir-6843, hsa-mir-6845, hsa-mir-6853, hsa-mir-6859-2,
hsa-mir-6861, hsa-mir-6862-2, hsa-mir-6871, hsa-mir-6872, hsa-mir-6875, hsa-mir-6876, hsa-mir-6879, hsa-mir-6881, hsa-mir-6887, hsa-mir-6889, hsa-mir-6893, hsa-mir-7-3, hsa-mir-7106, hsa-mir-7109, hsa-mir-7112, hsa-mir-7114, hsa-mir-7150, hsa-mir-7152, hsa-mir-7159, hsa-mir-7161, hsa-mir-758, hsa-mir-759, hsa-mir-760, hsa-mir-7702, hsa-mir-7844,
hsa-mir-7846, hsa-mir-7849, hsa-mir-7850, hsa-mir-7852, hsa-mir-7854, hsa-mir-7973-1, hsa-mir-7976, hsa-mir-7977, hsa-mir-8057, hsa-mir-8059, hsa-mir-8067, hsa-mir-8069-1, hsa-mir-8069-2, hsa-mir-8070, hsa-mir-8078, hsa-mir-8079, hsa-mir-8082, hsa-mir-8084, hsa-mir-8086, hsa-mir-8485, hsa-mir-873, hsa-mir-874, hsa-mir-876, hsa-mir-877, hsa-mir-889,
hsa-mir-9-1, hsa-mir-9-2, hsa-mir-9-3, hsa-mir-922, hsa-mir-92b, hsa-mir-933, hsa-mir-934, hsa-mir-938, hsa-mir-941-1, hsa-mir-941-2, hsa-mir-941-3, hsa-mir-941-4, hsa-mir-941-5, hsa-mir-942, hsa-mir-944, hsa-mir-9851, hsa-mir-9898, hsa-mir-9900, hsa-mir-9902-1, hsa-mir-9902-2, hsa-mir-9903

Level 2: binding at a promoter supported by high-throughput data (244):
hsa-let-7c, hsa-let-7i, hsa-mir-101-2, hsa-mir-1180, hsa-mir-1200, hsa-mir-1226, hsa-mir-1227, hsa-mir-1236, hsa-mir-1238, hsa-mir-1255b-2, hsa-mir-125b-2, hsa-mir-126, hsa-mir-1270, hsa-mir-1273d, hsa-mir-1278, hsa-mir-1289-1, hsa-mir-1291, hsa-mir-1292, hsa-mir-1296, hsa-mir-1302-11, hsa-mir-1302-5, hsa-mir-1304, hsa-mir-1322, hsa-mir-1343, hsa-mir-137,
hsa-mir-146a, hsa-mir-147b, hsa-mir-148b, hsa-mir-1539, hsa-mir-155, hsa-mir-15b, hsa-mir-16-2, hsa-mir-1825, hsa-mir-187, hsa-mir-1909, hsa-mir-1914, hsa-mir-194-1, hsa-mir-205, hsa-mir-21, hsa-mir-211, hsa-mir-2116, hsa-mir-215, hsa-mir-223, hsa-mir-2277, hsa-mir-2682, hsa-mir-26a-2, hsa-mir-2909, hsa-mir-301a, hsa-mir-30b, hsa-mir-30c-1,
hsa-mir-30d, hsa-mir-30e, hsa-mir-3115, hsa-mir-3117, hsa-mir-3120, hsa-mir-3121, hsa-mir-3122, hsa-mir-3128, hsa-mir-3134, hsa-mir-3135a, hsa-mir-3138, hsa-mir-3142, hsa-mir-3146, hsa-mir-3150a, hsa-mir-3152, hsa-mir-3157, hsa-mir-3179-1, hsa-mir-3179-4, hsa-mir-3192, hsa-mir-3199-2, hsa-mir-320a, hsa-mir-320b-2, hsa-mir-324, hsa-mir-3607, hsa-mir-3610,
hsa-mir-3653, hsa-mir-3654, hsa-mir-3656, hsa-mir-3658, hsa-mir-3662, hsa-mir-3680-1, hsa-mir-3684, hsa-mir-3688-2, hsa-mir-3691, hsa-mir-378d-2, hsa-mir-378e, hsa-mir-3917, hsa-mir-3919, hsa-mir-3929, hsa-mir-3942, hsa-mir-3944, hsa-mir-3945, hsa-mir-4287, hsa-mir-4295, hsa-mir-4307, hsa-mir-4310, hsa-mir-4424, hsa-mir-4434, hsa-mir-4448, hsa-mir-4449,
hsa-mir-4452, hsa-mir-4459, hsa-mir-4461, hsa-mir-4470, hsa-mir-4480, hsa-mir-4482, hsa-mir-4485, hsa-mir-4500, hsa-mir-4511, hsa-mir-4512, hsa-mir-4517, hsa-mir-4523, hsa-mir-454, hsa-mir-455, hsa-mir-4639, hsa-mir-4642, hsa-mir-4644, hsa-mir-4646, hsa-mir-4647, hsa-mir-4651, hsa-mir-4655, hsa-mir-4659a, hsa-mir-4663, hsa-mir-4667, hsa-mir-4670,
hsa-mir-4673, hsa-mir-4676, hsa-mir-4684, hsa-mir-4685, hsa-mir-4698, hsa-mir-4706, hsa-mir-4723, hsa-mir-4738, hsa-mir-4741, hsa-mir-4744, hsa-mir-4745, hsa-mir-4750, hsa-mir-4774, hsa-mir-4782, hsa-mir-4789, hsa-mir-4793, hsa-mir-4804, hsa-mir-486-1, hsa-mir-491, hsa-mir-499a, hsa-mir-5000, hsa-mir-5001, hsa-mir-5009, hsa-mir-5089, hsa-mir-5091,
hsa-mir-5094, hsa-mir-5096, hsa-mir-5187, hsa-mir-544b, hsa-mir-548a-3, hsa-mir-548al, hsa-mir-548ar, hsa-mir-548bb, hsa-mir-548c, hsa-mir-548d-1, hsa-mir-548e, hsa-mir-548l, hsa-mir-548o-2, hsa-mir-548t, hsa-mir-550a-3, hsa-mir-553, hsa-mir-558, hsa-mir-5692b, hsa-mir-5695, hsa-mir-5697, hsa-mir-5702, hsa-mir-5706, hsa-mir-571, hsa-mir-576, hsa-mir-581,
hsa-mir-584, hsa-mir-588, hsa-mir-591, hsa-mir-593, hsa-mir-597, hsa-mir-607, hsa-mir-6073, hsa-mir-6084, hsa-mir-6125, hsa-mir-623, hsa-mir-625, hsa-mir-628, hsa-mir-632, hsa-mir-643, hsa-mir-647, hsa-mir-6502, hsa-mir-6508, hsa-mir-6721, hsa-mir-6735, hsa-mir-6739, hsa-mir-6752, hsa-mir-6755, hsa-mir-6759, hsa-mir-6763, hsa-mir-6766,
hsa-mir-6775, hsa-mir-6785, hsa-mir-6789, hsa-mir-6797, hsa-mir-6801, hsa-mir-6802, hsa-mir-6803, hsa-mir-6804, hsa-mir-6806, hsa-mir-6812, hsa-mir-6816, hsa-mir-6818, hsa-mir-6834, hsa-mir-6839, hsa-mir-6844, hsa-mir-6847, hsa-mir-6848, hsa-mir-6850, hsa-mir-6854, hsa-mir-6859-1, hsa-mir-6859-3, hsa-mir-6863, hsa-mir-6869, hsa-mir-6873, hsa-mir-6878,
hsa-mir-6882, hsa-mir-6892, hsa-mir-7107, hsa-mir-7111, hsa-mir-762, hsa-mir-765, hsa-mir-766, hsa-mir-7705, hsa-mir-7848, hsa-mir-7851, hsa-mir-7855, hsa-mir-7856, hsa-mir-7973-2, hsa-mir-8055, hsa-mir-8064, hsa-mir-8077, hsa-mir-8085, hsa-mir-95, hsa-mir-99a

Transcription factor: GATA2 (GATA binding protein 2)
